Organism: Homo sapiens
Source: DGIdb

Targets (7):
- AURKB (aurora kinase B): inhibitor; GuideToPharmacology
- JAK1 (Janus kinase 1): inhibitor; GuideToPharmacology
- JAK3 (Janus kinase 3): inhibitor; GuideToPharmacology
- LRRK2 (leucine rich repeat kinase 2): inhibitor; GuideToPharmacology
- MAP3K14 (mitogen-activated protein kinase kinase kinase 14): inhibitor; GuideToPharmacology
- NTRK3 (neurotrophic receptor tyrosine kinase 3): inhibitor; GuideToPharmacology
- TNK2 (tyrosine kinase non receptor 2): inhibitor; GuideToPharmacology

Compound: NIK INHIBITOR 12F
